Gene set: STRADA human kinase ARCHS4 coexpression
Species: Homo sapiens
Database: Enrichr library ARCHS4 Kinases Coexp
Set type: genes whose expression correlates most with the named gene across public RNA-seq samples
Resource: http://amp.pharm.mssm.edu/archs4

Genes (299):
LRCH4, STAT6, LRRC25, MYD88, IL16, IRF5, PACS1, TSC22D4, MYO1F, SLC12A6, ARHGEF1, RBL2, CBFA2T3, IKBKG, MRPL37P1, TGFB1, CCDC88B, AC105399.2, PRMT2IP, TBX21, STXBP2, XXBAC-BCX360G3.2, DGKZ, TCIRG1, NFKBIA,
TSPAN32, EVL, SPHK2, ARAP1, USP39, APBB1IP, ARHGAP9, NAGK, ARSA, EML3, TMEM94, RUNX3, RBM17P3, WASH2P, RIN3, DENND3, GAB2, CLASRP, VHL, THEMIS2, PTPN6, LENG8, PIK3R5, MMP25, CFP,
ZNF276, POLR1E, JAML, RELT, BTK, VSIR, ARHGAP4, PSTPIP2, OSBPL7, IFNAR2, NCF1C, RNF44, ADGRE5, ADAM8, TRAFD1, RASAL3, NCF1, SYTL1, ATP2A3, SLC12A9, CTB-133G6.1, LGALS9, INPP5D, SF1, SHKBP1,
PRDM2, ARPP21, SASH3, GMIP, DRD5P2, LAPTM5, ZAP70, IL10RA, FGR, RPS6KA1, RASSF2, DENND4B, IFITM2, GLI4, PLEKHF1, HCK, TMC6, ZDHHC18, SPI1, LSP1, ARPC4-TTLL3, CELF2, CCDC121, ITGB2, MOB3A,
VASP, TLR2, SUN2, GFRAL, FMNL1, CABIN1, SIGLEC9, MED12, NUDT16L2P, DOCK2, CYP2D8P, AC018755.18, KRABD3, FCHO1, SEPTIN6, ARHGAP27, IL17RA, RNF166, HDAC1P2, HRH2, ALOX5, AKNA, MAN2B1, KRT18P5, SYK,
SIRPB2, DENND2A, RRAGA, DOCK8, CSF2RB, EVI2B, ICAM3, MICAL1, GGA3, RBM17P2, LCP1, TMEM127, ZNF14, RASGRP2, RCSD1, S1PR4, XPO6, FERMT3, TBC1D10C, ANKRD13D, RP11-452D12.1, PCYOX1L, CCDC97, CYBA, HK3,
UBA7, TNFRSF1B, RP11-34P13.15, WIPF1, NFE2, ZNF484, PIK3CD, SELL, PARP4P1, DPEP2, GNAI2, BCAP31P1, LILRB3, UNC13D, TLR1, SLCO3A1, AOAH, PTK2B, RGS19, FLI1, ATG16L2, XXBAC-BPG554J19.2, SIPA1, NRROS, MBOAT7,
SEMA4D, PPP1R9B, TXNIP, PREX1, SPSB3, COTL1, RHOG, SCAMP2, SAP25, NCF4, TEPSIN, XXBAC-BPG541D20.6, JAK3, SF3A2, CD37, RIPOR2, ABTB1, PIGG, RP11-51F16.8, EHBP1L1, CXXC1, ABCA7, RP11-794P6.2, PPP1R18, GPSM3,
HLA-E, GNPTG, VAV1, ATP6V0D1, RAB11B, FPR2, PSTPIP1, FLOT2, NCKAP1L, RAB5C, PLCB2, CYTH4, NCF1B, CYTH1, HLA-B, C19orf38, ARRB2, TNFRSF10C, FPR1, RNASET2, PILRA, RHOT2, ARHGAP45, TBXAS1, PARP10,
RGL2, ADGRG3, KCNAB2, TYROBP, SMAP2, IKZF1, CORO7, AC073610.5, CARMIL2, ARHGAP30, CTD-2207O23.3, ABI3, STAT5A, R3HDM4, ZACN, PATE2, PARVG, DOK3, SRSF5, RAC2, OSCAR, NCF2, TCF25, PLEKHO2, SIGLEC5,
SH3BP1, MX2, TYK2, TRAF3IP3, RP11-368M16.6, HCLS1, WASH6P, DBNL, STAT5B, NBEAL2, SEMA4A, SIGLEC10, MYO9B, CRTC2, RGL4, SIGLEC7, TRGV7, WAS, RAB37, TMC8, TRAPPC14, CEACAM3, DPP7, MAP3K3, PPM1M,
EFHD2, NFAM1, GIMAP1-GIMAP5, CSK, FGD3, CXCR1, MYO1G, CYBC1, DEF6, RP11-355K23B.1, ANKFY1, ZNF93, CDK5RAP3, TRABD, MAPK8IP3, ADCY7, MACROH2A1, ZNF169, NLRP1, GRK2, YPEL3, LIMD2, NOD2, MFNG
